Gene list: methiothepin resistant WBPhenotype:0001602
Species: Caenorhabditis elegans
Database: WormEnrichr library Phenotypes WormBase 2018
Set type: genes associated with a phenotype

Genes (11):
clk-1, daf-16, eat-2, mod-5, R13H8.3, R13H8.5, ser-3, ser-4, teg-4, tph-1, ZK1290.18
